Relations of Homo sapiens SPATA4 in MSigDB transcription factor motif sets, through Pathway Commons

SPATA4 has its expression controlled by FOXO4.